Primitive endoderm cell, Embryo
Mus musculus, CellMarker 2.0

Cell Ontology: CL:0000223
Papers: IVEN: A quantitative tool to describe 3D cell position and neighbourhood reveals architectural changes in FGF4-treated preimplantation embryos. PLoS biology 2021 (PMID 34310594)
Tissue: Embryo
Condition: normal

Marker genes (1):
- Gata4 (GATA binding protein 4): experiment (PMID 34310594)
